Organism: Drosophila melanogaster
Source: FlyBase phenotype annotations (phenotypic class, or the anatomical structure affected)

Genes whose perturbation gives this phenotype (2):
- Fife (fife): Fife<ex1027> PMID:23197698
- dlg1 (discs large 1): dlg1<S97-138> (larval stage) PMID:18171947; dlg1<7> (larval stage) PMID:18171947; dlg1<A40.2> (larval stage) PMID:18171947

Phenotype: presynaptic membrane
